Organism: Homo sapiens
Source: Orphanet rare diseases and associated genes

Associated genes (1):
- HNRNPA1 (heterogeneous nuclear ribonucleoprotein A1): disease-causing germline mutation(s), PMID:34722876

Disease: HNRNPA1-related adult-onset distal myopathy
Finnish upper limb-onset distal myopathy is a rare, genetic distal myopathy characterized by slowly progressive distal to proximal limb muscle weakness and atrophy, with characteristic early involvement of thenar and hypothenar muscles. Patients present with clumsiness of the hands and stumbling in the fourth to fifth decade of life, and later develop steppage gait and contractures of the hands. Progressive fatty degeneration affects intrinsic muscles of the hands, gluteus medium and both anterior and posterior compartment muscles of the distal lower extremities, with later involvement of forearm muscles, triceps, infraspinatus and the proximal lower limb muscles. Asymmetry of muscle involvement is common.
Identifier: ORPHA:399086
Parent terms: is a Autosomal dominant distal myopathy
